21-hydroxylase deficiency
Homo sapiens, DisGeNET, all sources

UMLS: C0852654
Class: Disease or Syndrome

Score 0.1 to 0.3 (3):
CYP21A2, CYP21A1P, POMC

Score below 0.1, mostly text-mined (52):
- HLA-B (major histocompatibility complex, class I, B)
- AR (androgen receptor)
- C4B (complement C4B (Chido/Rodgers blood group))
- CYP2B6 (cytochrome P450 family 2 subfamily B member 6)
- GLO1 (glyoxalase I)
- HSD3B2 (hydroxy-delta-5-steroid dehydrogenase, 3 beta- and steroid delta-isomerase 2)
- TNXB (tenascin XB)
- CRH (corticotropin releasing hormone)
- CYP2C19 (cytochrome P450 family 2 subfamily C member 19)
- NR3C1 (nuclear receptor subfamily 3 group C member 1)
- DKK1 (dickkopf Wnt signaling pathway inhibitor 1)
- ARR3 (arrestin 3)
- AZF1
- C4A (complement C4A (Chido/Rodgers blood group))
- CASR (calcium sensing receptor)
- CSF2 (colony stimulating factor 2)
- CXADR (CXADR cell adhesion molecule)
- CYP3A7 (cytochrome P450 family 3 subfamily A member 7)
- CYP3A4 (cytochrome P450 family 3 subfamily A member 4)
- CYP11B1 (cytochrome P450 family 11 subfamily B member 1)
- CYP17A1 (cytochrome P450 family 17 subfamily A member 1)
- FPR2 (formyl peptide receptor 2)
- GH1 (growth hormone 1)
- GNRH1 (gonadotropin releasing hormone 1)
- GRB7 (growth factor receptor bound protein 7)
- HLA-A (major histocompatibility complex, class I, A)
- HLA-DOA (major histocompatibility complex, class II, DO alpha)
- HSD17B1 (hydroxysteroid 17-beta dehydrogenase 1)
- IDS (iduronate 2-sulfatase)
- IGF2 (insulin like growth factor 2)
- IRS1 (insulin receptor substrate 1)
- NR3C2 (nuclear receptor subfamily 3 group C member 2)
- TNFRSF11B (TNF receptor superfamily member 11b)
- POR (cytochrome p450 oxidoreductase)
- PRKAR1A (protein kinase cAMP-dependent type I regulatory subunit alpha)
- REN (renin)
- TRIM27 (tripartite motif containing 27)
- BRD2 (bromodomain containing 2)
- SPG7 (SPG7 matrix AAA peptidase subunit, paraplegin)
- SRD5A2 (steroid 5 alpha-reductase 2)
- TNFRSF1B (TNF receptor superfamily member 1B)
- TNXA (tenascin XA (pseudogene))
- TNFSF11 (TNF superfamily member 11)
- AKR1C3 (aldo-keto reductase family 1 member C3)
- NR1I2 (nuclear receptor subfamily 1 group I member 2)
- NR1I3 (nuclear receptor subfamily 1 group I member 3)
- TRIM13 (tripartite motif containing 13)
- CAPN10 (calpain 10)
- CHD7 (chromodomain helicase DNA binding protein 7)
- CFC1 (cryptic, EGF-CFC family member 1)
- CXADRP1 (CXADR pseudogene 1)
- C4B_2 (complement component 4B (Chido/Rodgers blood group), copy 2)
